Glycerolipid metabolism
Homo sapiens, miEAA, KEGG mature

microRNAs (863):
hsa-let-7a-2-3p hsa-let-7a-5p hsa-let-7b-5p hsa-let-7c-5p hsa-let-7d-5p hsa-let-7e-3p hsa-let-7e-5p hsa-let-7f-5p hsa-let-7g-3p hsa-let-7g-5p hsa-let-7i-5p hsa-miR-1-3p hsa-miR-100-5p hsa-miR-101-3p hsa-miR-106b-5p hsa-miR-10a-5p hsa-miR-10b-5p hsa-miR-1182 hsa-miR-1200 hsa-miR-1207-3p hsa-miR-1207-5p hsa-miR-122-3p hsa-miR-122-5p hsa-miR-1224-3p hsa-miR-1226-3p
hsa-miR-1226-5p hsa-miR-1227-3p hsa-miR-1228-3p hsa-miR-122b-3p hsa-miR-1234-3p hsa-miR-1237-5p hsa-miR-124-3p hsa-miR-1244 hsa-miR-1245a hsa-miR-1247-3p hsa-miR-1248 hsa-miR-1249-5p hsa-miR-1250-3p hsa-miR-1252-5p hsa-miR-1253 hsa-miR-1255b-2-3p hsa-miR-125a-3p hsa-miR-125a-5p hsa-miR-125b-2-3p hsa-miR-125b-5p hsa-miR-1260a hsa-miR-1260b hsa-miR-1267 hsa-miR-127-5p hsa-miR-1270
hsa-miR-1273h-5p hsa-miR-1277-5p hsa-miR-128-3p hsa-miR-1283 hsa-miR-1285-3p hsa-miR-1286 hsa-miR-1289 hsa-miR-129-5p hsa-miR-1295b-3p hsa-miR-1296-3p hsa-miR-1297 hsa-miR-1304-3p hsa-miR-1304-5p hsa-miR-1305 hsa-miR-1306-5p hsa-miR-1307-3p hsa-miR-130a-3p hsa-miR-130b-3p hsa-miR-130b-5p hsa-miR-132-3p hsa-miR-1321 hsa-miR-1322 hsa-miR-1343-3p hsa-miR-1343-5p hsa-miR-135a-3p
hsa-miR-138-2-3p hsa-miR-138-5p hsa-miR-141-5p hsa-miR-142-3p hsa-miR-142-5p hsa-miR-143-5p hsa-miR-145-5p hsa-miR-1468-3p hsa-miR-1468-5p hsa-miR-148a-3p hsa-miR-148b-3p hsa-miR-149-3p hsa-miR-149-5p hsa-miR-150-5p hsa-miR-152-3p hsa-miR-155-5p hsa-miR-15a-5p hsa-miR-15b-5p hsa-miR-16-5p hsa-miR-17-5p hsa-miR-181a-5p hsa-miR-181b-5p hsa-miR-181c-5p hsa-miR-181d-5p hsa-miR-1825
hsa-miR-1827 hsa-miR-183-3p hsa-miR-183-5p hsa-miR-184 hsa-miR-185-5p hsa-miR-186-3p hsa-miR-186-5p hsa-miR-188-3p hsa-miR-18a-3p hsa-miR-1909-5p hsa-miR-190a-3p hsa-miR-1910-3p hsa-miR-1913 hsa-miR-1915-3p hsa-miR-192-5p hsa-miR-193b-3p hsa-miR-193b-5p hsa-miR-194-3p hsa-miR-195-5p hsa-miR-196a-3p hsa-miR-197-3p hsa-miR-1976 hsa-miR-199a-5p hsa-miR-199b-5p hsa-miR-19a-3p
hsa-miR-19b-3p hsa-miR-203a-3p hsa-miR-203b-3p hsa-miR-204-5p hsa-miR-205-3p hsa-miR-205-5p hsa-miR-208a-3p hsa-miR-208b-3p hsa-miR-20a-3p hsa-miR-20a-5p hsa-miR-20b-3p hsa-miR-20b-5p hsa-miR-21-3p hsa-miR-21-5p hsa-miR-211-5p hsa-miR-2113 hsa-miR-212-5p hsa-miR-214-5p hsa-miR-215-5p hsa-miR-216a-3p hsa-miR-216a-5p hsa-miR-216b-5p hsa-miR-218-5p hsa-miR-219a-5p hsa-miR-219b-3p
hsa-miR-223-5p hsa-miR-2277-5p hsa-miR-2278 hsa-miR-2355-3p hsa-miR-23a-5p hsa-miR-23b-5p hsa-miR-24-3p hsa-miR-2467-5p hsa-miR-25-5p hsa-miR-26a-5p hsa-miR-26b-5p hsa-miR-27a-3p hsa-miR-27b-3p hsa-miR-2909 hsa-miR-297 hsa-miR-29a-3p hsa-miR-301a-3p hsa-miR-301b-3p hsa-miR-302a-3p hsa-miR-302b-3p hsa-miR-302b-5p hsa-miR-302c-3p hsa-miR-302c-5p hsa-miR-302d-3p hsa-miR-302d-5p
hsa-miR-302e hsa-miR-302f hsa-miR-3065-3p hsa-miR-3074-5p hsa-miR-30a-3p hsa-miR-30a-5p hsa-miR-30b-3p hsa-miR-30b-5p hsa-miR-30c-1-3p hsa-miR-30c-2-3p hsa-miR-30c-5p hsa-miR-30d-3p hsa-miR-30d-5p hsa-miR-30e-3p hsa-miR-30e-5p hsa-miR-31-5p hsa-miR-3120-5p hsa-miR-3121-3p hsa-miR-3123 hsa-miR-3126-5p hsa-miR-3130-3p hsa-miR-3133 hsa-miR-3134 hsa-miR-3135b hsa-miR-3136-5p
hsa-miR-3140-5p hsa-miR-3149 hsa-miR-3156-3p hsa-miR-3160-3p hsa-miR-3161 hsa-miR-3162-3p hsa-miR-3162-5p hsa-miR-3163 hsa-miR-3165 hsa-miR-3176 hsa-miR-3177-5p hsa-miR-3178 hsa-miR-3179 hsa-miR-3180 hsa-miR-3180-3p hsa-miR-3187-3p hsa-miR-3187-5p hsa-miR-3188 hsa-miR-3190-3p hsa-miR-3190-5p hsa-miR-3194-3p hsa-miR-3196 hsa-miR-3198 hsa-miR-3199 hsa-miR-3200-5p
hsa-miR-3202 hsa-miR-320a-3p hsa-miR-320e hsa-miR-323b-5p hsa-miR-324-3p hsa-miR-325 hsa-miR-328-3p hsa-miR-331-3p hsa-miR-331-5p hsa-miR-335-5p hsa-miR-339-5p hsa-miR-33b-3p hsa-miR-340-3p hsa-miR-340-5p hsa-miR-342-3p hsa-miR-342-5p hsa-miR-345-3p hsa-miR-34a-5p hsa-miR-34b-3p hsa-miR-3606-3p hsa-miR-3609 hsa-miR-3611 hsa-miR-3612 hsa-miR-3613-3p hsa-miR-3614-3p
hsa-miR-3614-5p hsa-miR-3616-5p hsa-miR-3620-3p hsa-miR-3622a-3p hsa-miR-3622b-3p hsa-miR-363-5p hsa-miR-3650 hsa-miR-3652 hsa-miR-365a-5p hsa-miR-365b-5p hsa-miR-3663-5p hsa-miR-3664-3p hsa-miR-3665 hsa-miR-3666 hsa-miR-3667-3p hsa-miR-3667-5p hsa-miR-367-5p hsa-miR-3672 hsa-miR-3681-3p hsa-miR-3682-3p hsa-miR-3682-5p hsa-miR-3686 hsa-miR-3688-5p hsa-miR-3689a-3p hsa-miR-3689b-3p
hsa-miR-3689c hsa-miR-3689d hsa-miR-3691-3p hsa-miR-3692-5p hsa-miR-3714 hsa-miR-371a-5p hsa-miR-371b-5p hsa-miR-372-3p hsa-miR-372-5p hsa-miR-373-3p hsa-miR-373-5p hsa-miR-375-3p hsa-miR-377-3p hsa-miR-377-5p hsa-miR-378a-3p hsa-miR-378a-5p hsa-miR-383-5p hsa-miR-3908 hsa-miR-3909 hsa-miR-3910 hsa-miR-3911 hsa-miR-3919 hsa-miR-3922-3p hsa-miR-3924 hsa-miR-3925-3p
hsa-miR-3926 hsa-miR-3927-3p hsa-miR-3928-3p hsa-miR-3929 hsa-miR-3934-5p hsa-miR-3935 hsa-miR-3940-3p hsa-miR-3942-5p hsa-miR-3960 hsa-miR-3975 hsa-miR-3977 hsa-miR-410-3p hsa-miR-410-5p hsa-miR-411-5p hsa-miR-412-3p hsa-miR-421 hsa-miR-423-5p hsa-miR-424-5p hsa-miR-4251 hsa-miR-4252 hsa-miR-4258 hsa-miR-4262 hsa-miR-4267 hsa-miR-4272 hsa-miR-4275
hsa-miR-4276 hsa-miR-4278 hsa-miR-4279 hsa-miR-4282 hsa-miR-4284 hsa-miR-4287 hsa-miR-4291 hsa-miR-4292 hsa-miR-4294 hsa-miR-4295 hsa-miR-4297 hsa-miR-4300 hsa-miR-4301 hsa-miR-4306 hsa-miR-4308 hsa-miR-4309 hsa-miR-4310 hsa-miR-4315 hsa-miR-4316 hsa-miR-4319 hsa-miR-432-3p hsa-miR-432-5p hsa-miR-4324 hsa-miR-4325 hsa-miR-4328
hsa-miR-4329 hsa-miR-433-3p hsa-miR-4330 hsa-miR-4421 hsa-miR-4423-5p hsa-miR-4430 hsa-miR-4433a-3p hsa-miR-4434 hsa-miR-4435 hsa-miR-4436b-5p hsa-miR-4438 hsa-miR-4439 hsa-miR-4446-5p hsa-miR-4447 hsa-miR-4451 hsa-miR-4452 hsa-miR-4455 hsa-miR-4457 hsa-miR-4458 hsa-miR-4463 hsa-miR-4465 hsa-miR-4467 hsa-miR-4468 hsa-miR-4472 hsa-miR-4474-3p
hsa-miR-4476 hsa-miR-4477a hsa-miR-4478 hsa-miR-4479 hsa-miR-4480 hsa-miR-4486 hsa-miR-4488 hsa-miR-4494 hsa-miR-4495 hsa-miR-4500 hsa-miR-4502 hsa-miR-4503 hsa-miR-4509 hsa-miR-450b-3p hsa-miR-4510 hsa-miR-4511 hsa-miR-4516 hsa-miR-4519 hsa-miR-451b hsa-miR-452-5p hsa-miR-4524a-3p hsa-miR-4524b-3p hsa-miR-4530 hsa-miR-4531 hsa-miR-4533
hsa-miR-4534 hsa-miR-4537 hsa-miR-4539 hsa-miR-454-3p hsa-miR-455-3p hsa-miR-455-5p hsa-miR-4633-3p hsa-miR-4635 hsa-miR-4638-5p hsa-miR-4639-3p hsa-miR-4640-5p hsa-miR-4643 hsa-miR-4644 hsa-miR-4649-3p hsa-miR-4649-5p hsa-miR-466 hsa-miR-4660 hsa-miR-4661-5p hsa-miR-4662a-3p hsa-miR-4666a-5p hsa-miR-4676-3p hsa-miR-4676-5p hsa-miR-4678 hsa-miR-4685-3p hsa-miR-4687-5p
hsa-miR-4688 hsa-miR-4690-5p hsa-miR-4691-5p hsa-miR-4695-3p hsa-miR-4695-5p hsa-miR-4697-5p hsa-miR-4699-5p hsa-miR-4701-5p hsa-miR-4703-3p hsa-miR-4703-5p hsa-miR-4704-3p hsa-miR-4707-3p hsa-miR-4708-3p hsa-miR-4709-3p hsa-miR-4709-5p hsa-miR-4713-3p hsa-miR-4715-3p hsa-miR-4716-5p hsa-miR-4719 hsa-miR-4722-3p hsa-miR-4722-5p hsa-miR-4725-5p hsa-miR-4726-5p hsa-miR-4727-5p hsa-miR-4728-5p
hsa-miR-4731-5p hsa-miR-4732-3p hsa-miR-4733-5p hsa-miR-4735-5p hsa-miR-4736 hsa-miR-4739 hsa-miR-4740-3p hsa-miR-4744 hsa-miR-4753-3p hsa-miR-4755-5p hsa-miR-4756-3p hsa-miR-4756-5p hsa-miR-4757-5p hsa-miR-4760-3p hsa-miR-4762-5p hsa-miR-4763-3p hsa-miR-4763-5p hsa-miR-4765 hsa-miR-4766-3p hsa-miR-4768-3p hsa-miR-4768-5p hsa-miR-4769-3p hsa-miR-4775 hsa-miR-4778-3p hsa-miR-4780
hsa-miR-4781-3p hsa-miR-4782-3p hsa-miR-4786-3p hsa-miR-4789-3p hsa-miR-4789-5p hsa-miR-4790-5p hsa-miR-4793-3p hsa-miR-4794 hsa-miR-4795-5p hsa-miR-4797-5p hsa-miR-4798-3p hsa-miR-4802-3p hsa-miR-483-3p hsa-miR-484 hsa-miR-485-5p hsa-miR-488-3p hsa-miR-489-3p hsa-miR-494-5p hsa-miR-495-3p hsa-miR-496 hsa-miR-497-5p hsa-miR-499a-5p hsa-miR-5000-5p hsa-miR-5001-3p hsa-miR-5004-3p
hsa-miR-5006-3p hsa-miR-5008-5p hsa-miR-500b-3p hsa-miR-5010-3p hsa-miR-5011-5p hsa-miR-504-3p hsa-miR-505-3p hsa-miR-506-3p hsa-miR-508-5p hsa-miR-5088-3p hsa-miR-5089-5p hsa-miR-510-5p hsa-miR-511-3p hsa-miR-512-5p hsa-miR-513a-3p hsa-miR-513a-5p hsa-miR-513b-5p hsa-miR-513c-3p hsa-miR-514a-3p hsa-miR-514b-3p hsa-miR-515-3p hsa-miR-515-5p hsa-miR-5186 hsa-miR-5189-3p hsa-miR-5189-5p
hsa-miR-5190 hsa-miR-5192 hsa-miR-5197-3p hsa-miR-519a-3p hsa-miR-519b-3p hsa-miR-519c-3p hsa-miR-519d-3p hsa-miR-519d-5p hsa-miR-519e-3p hsa-miR-519e-5p hsa-miR-520a-3p hsa-miR-520a-5p hsa-miR-520b-3p hsa-miR-520c-3p hsa-miR-520d-3p hsa-miR-520e-3p hsa-miR-520g-3p hsa-miR-520h hsa-miR-525-5p hsa-miR-526b-5p hsa-miR-532-3p hsa-miR-541-3p hsa-miR-544a hsa-miR-544b hsa-miR-545-5p
hsa-miR-548a-3p hsa-miR-548ae-3p hsa-miR-548ah-3p hsa-miR-548ah-5p hsa-miR-548aj-3p hsa-miR-548aj-5p hsa-miR-548am-3p hsa-miR-548ao-5p hsa-miR-548aq-3p hsa-miR-548ar-3p hsa-miR-548as-3p hsa-miR-548aw hsa-miR-548ax hsa-miR-548az-3p hsa-miR-548az-5p hsa-miR-548e-3p hsa-miR-548f-3p hsa-miR-548f-5p hsa-miR-548g-5p hsa-miR-548j-3p hsa-miR-548q hsa-miR-548s hsa-miR-548t-5p hsa-miR-548x-3p hsa-miR-548x-5p
hsa-miR-551b-5p hsa-miR-552-3p hsa-miR-556-5p hsa-miR-5571-5p hsa-miR-5581-5p hsa-miR-5582-3p hsa-miR-5582-5p hsa-miR-5585-3p hsa-miR-5585-5p hsa-miR-5586-3p hsa-miR-5589-3p hsa-miR-5589-5p hsa-miR-5590-3p hsa-miR-5591-5p hsa-miR-561-5p hsa-miR-562 hsa-miR-564 hsa-miR-567 hsa-miR-568 hsa-miR-5680 hsa-miR-5688 hsa-miR-5690 hsa-miR-5691 hsa-miR-5692a hsa-miR-5693
hsa-miR-5694 hsa-miR-5695 hsa-miR-5697 hsa-miR-5698 hsa-miR-5699-3p hsa-miR-5703 hsa-miR-572 hsa-miR-573 hsa-miR-575 hsa-miR-577 hsa-miR-582-3p hsa-miR-582-5p hsa-miR-588 hsa-miR-589-3p hsa-miR-590-3p hsa-miR-600 hsa-miR-605-3p hsa-miR-6071 hsa-miR-6083 hsa-miR-6085 hsa-miR-6086 hsa-miR-6089 hsa-miR-6090 hsa-miR-612 hsa-miR-6127
hsa-miR-6128 hsa-miR-6129 hsa-miR-6130 hsa-miR-6131 hsa-miR-6133 hsa-miR-6134 hsa-miR-615-3p hsa-miR-616-5p hsa-miR-619-5p hsa-miR-620 hsa-miR-623 hsa-miR-624-3p hsa-miR-625-3p hsa-miR-626 hsa-miR-627-3p hsa-miR-628-3p hsa-miR-629-3p hsa-miR-638 hsa-miR-640 hsa-miR-642a-3p hsa-miR-642b-3p hsa-miR-648 hsa-miR-6499-3p hsa-miR-6499-5p hsa-miR-650
hsa-miR-6500-3p hsa-miR-6500-5p hsa-miR-6501-3p hsa-miR-6501-5p hsa-miR-6504-3p hsa-miR-6506-5p hsa-miR-6507-5p hsa-miR-6508-3p hsa-miR-6509-3p hsa-miR-6511a-5p hsa-miR-6512-3p hsa-miR-6513-3p hsa-miR-6514-3p hsa-miR-6514-5p hsa-miR-6515-3p hsa-miR-6516-5p hsa-miR-654-5p hsa-miR-656-3p hsa-miR-656-5p hsa-miR-658 hsa-miR-661 hsa-miR-664a-5p hsa-miR-665 hsa-miR-670-5p hsa-miR-6716-5p
hsa-miR-6720-5p hsa-miR-6721-5p hsa-miR-6726-5p hsa-miR-6727-3p hsa-miR-6728-3p hsa-miR-6729-3p hsa-miR-6729-5p hsa-miR-6732-5p hsa-miR-6734-3p hsa-miR-6734-5p hsa-miR-6738-3p hsa-miR-6741-3p hsa-miR-6742-3p hsa-miR-6743-5p hsa-miR-6744-3p hsa-miR-6745 hsa-miR-6747-3p hsa-miR-6749-3p hsa-miR-6750-3p hsa-miR-6752-3p hsa-miR-6754-3p hsa-miR-6758-5p hsa-miR-676-3p hsa-miR-676-5p hsa-miR-6760-5p
hsa-miR-6761-5p hsa-miR-6764-5p hsa-miR-6765-3p hsa-miR-6766-3p hsa-miR-6770-5p hsa-miR-6777-3p hsa-miR-6777-5p hsa-miR-6778-3p hsa-miR-6779-5p hsa-miR-6780a-5p hsa-miR-6780b-3p hsa-miR-6783-3p hsa-miR-6785-5p hsa-miR-6788-5p hsa-miR-6789-3p hsa-miR-6789-5p hsa-miR-6790-3p hsa-miR-6791-5p hsa-miR-6792-3p hsa-miR-6792-5p hsa-miR-6794-3p hsa-miR-6797-5p hsa-miR-6799-5p hsa-miR-6800-3p hsa-miR-6804-5p
hsa-miR-6805-3p hsa-miR-6807-5p hsa-miR-6808-5p hsa-miR-6809-3p hsa-miR-6811-3p hsa-miR-6813-3p hsa-miR-6813-5p hsa-miR-6814-5p hsa-miR-6816-3p hsa-miR-6816-5p hsa-miR-6817-3p hsa-miR-6817-5p hsa-miR-6821-3p hsa-miR-6823-5p hsa-miR-6824-5p hsa-miR-6825-5p hsa-miR-6827-3p hsa-miR-6827-5p hsa-miR-6830-5p hsa-miR-6831-5p hsa-miR-6832-3p hsa-miR-6832-5p hsa-miR-6833-3p hsa-miR-6833-5p hsa-miR-6834-5p
hsa-miR-6835-3p hsa-miR-6837-3p hsa-miR-6838-3p hsa-miR-6838-5p hsa-miR-6840-3p hsa-miR-6843-3p hsa-miR-6845-3p hsa-miR-6846-5p hsa-miR-6848-3p hsa-miR-6848-5p hsa-miR-6849-3p hsa-miR-6850-3p hsa-miR-6852-3p hsa-miR-6852-5p hsa-miR-6856-5p hsa-miR-6858-3p hsa-miR-6860 hsa-miR-6861-3p hsa-miR-6864-3p hsa-miR-6864-5p hsa-miR-6868-3p hsa-miR-6871-3p hsa-miR-6873-3p hsa-miR-6873-5p hsa-miR-6874-5p
hsa-miR-6875-3p hsa-miR-6875-5p hsa-miR-6876-3p hsa-miR-6876-5p hsa-miR-6878-3p hsa-miR-6878-5p hsa-miR-6880-5p hsa-miR-6883-3p hsa-miR-6883-5p hsa-miR-6884-5p hsa-miR-6885-3p hsa-miR-6886-3p hsa-miR-6887-3p hsa-miR-6889-5p hsa-miR-6890-3p hsa-miR-6893-5p hsa-miR-6894-3p hsa-miR-7-1-3p hsa-miR-7-2-3p hsa-miR-7-5p hsa-miR-7107-5p hsa-miR-7108-5p hsa-miR-711 hsa-miR-7110-3p hsa-miR-7112-5p
hsa-miR-7113-3p hsa-miR-7113-5p hsa-miR-7150 hsa-miR-7151-3p hsa-miR-7151-5p hsa-miR-7154-5p hsa-miR-7157-5p hsa-miR-7159-5p hsa-miR-7160-5p hsa-miR-7162-3p hsa-miR-744-3p hsa-miR-744-5p hsa-miR-7515 hsa-miR-759 hsa-miR-764 hsa-miR-766-3p hsa-miR-766-5p hsa-miR-767-5p hsa-miR-769-3p hsa-miR-769-5p hsa-miR-7703 hsa-miR-7843-3p hsa-miR-7854-3p hsa-miR-7855-5p hsa-miR-7974
hsa-miR-7977 hsa-miR-802 hsa-miR-8052 hsa-miR-8055 hsa-miR-8060 hsa-miR-8062 hsa-miR-8070 hsa-miR-8072 hsa-miR-8075 hsa-miR-8079 hsa-miR-8082 hsa-miR-8485 hsa-miR-873-3p hsa-miR-873-5p hsa-miR-874-5p hsa-miR-877-3p hsa-miR-877-5p hsa-miR-887-5p hsa-miR-889-3p hsa-miR-890 hsa-miR-891a-3p hsa-miR-892c-3p hsa-miR-892c-5p hsa-miR-9-5p hsa-miR-920
hsa-miR-922 hsa-miR-92a-3p hsa-miR-93-3p hsa-miR-93-5p hsa-miR-938 hsa-miR-939-3p hsa-miR-939-5p hsa-miR-940 hsa-miR-943 hsa-miR-95-5p hsa-miR-9500 hsa-miR-98-5p hsa-miR-99b-5p
